Transcription factor: SOX17 (SRY-box transcription factor 17)
Species: Homo sapiens
Database: ChEA3 tissue library, breast
Content: genes co-expressed with the factor in samples of this tissue

Co-expressed genes (300):
RP11-53M11.5, GPC3, MGAT3, CRB2, HMGA2, HOXA10, NUAK1, DAPK1, ITM2C, TNNC1, ARSL, ALDH1A1, FZD5, MYH10, ID4, MSX1, SEMA3D, DAB1, TRIM71, MTNR1A, PREX2, PDPN, HOXA10-HOXA9, PAX2, TRPC6,
COL26A1, LEFTY1, VLDLR, SPRY1, GUCA2B, CA8, RCC2P6, HS6ST1, GLIS3, ZNF423, ZBTB45P2, OLFML1, SPRY2, ID3, KISS1R, POU3F3, MDK, ASRGL1, ADGRL2, BASP1P1, PRRX2, EYA4, GUCA2A, PLBD1, SLC12A3,
FIGNL2, HNF1B, TLN2, PRSS35, RP11-11A9.1, PLXND1, LGR4, RP13-644M16.5, ZFTA, PDXK, ZDHHC8BP, TMIE, ARHGAP23, CLIC5, PAX8, ITM2B, HOXA9, TMEM178A, PRX, FGF18, GYG2, TMEM47, GNAI1, BTBD3, SMAD6,
RBMS1, PLS3, RAB3B, PITPNM1, ST6GALNAC1, RP11-501C14.7, RPS24P17, GOLIM4, RP11-807H22.5, SFRP5, GPC4, HAVCR1, TMEFF1, CHST9, AC009336.19, NTN3, CABCOCO1, ANXA4, CGNL1, IGF2BP1, SMO, GPRC5B, WWC2, AC007326.9, NOS3,
ISYNA1, STX18, CDCA7, AP1S2, MYCL, ZNF853, RPSAP70, CALCRL, RPL3, PEG10, WDR82, HNRNPA1, LAMC1, RIPK2, MEOX1, NAB1, COBLL1, CDH17, FERMT2, KLHL14, TOX, HNRNPA0, BEX2, BCL9, CERS1,
CTTNBP2, TKT, GSTP1, KIRREL1, MECOM, NEURL1, PNMA8A, SHROOM3, RCOR2, NKX6-3, ZAR1, LIMS2, WNT8B, LATS2, SOCS3, GPX7, RIMKLB, HSPA12B, TPM1, GLI2, ANKRD33B, RAPGEF3, EPB41L2, LIX1, WDR91,
CYGB, PSAT1, SALL2, TCEAL7, USP44, WLS, TES, NUS1P2, CCM2L, LIN28A, SALL1, TCN2, PPM1B, DLC1, S1PR1, VGLL4, HOXD4, NR2F2, FABP3, KLF14, OLFM2, RASIP1, KANK3, ABLIM1, KIF26A,
EFNA2, TXNDC12, HKDC1, AMOTL2, ZBED1, RAPGEF1, TCF15, ARHGEF15, TMEM37, SEMA3G, CFAP95, HOXD9, COL18A1, PKD2, CDH5, FZD4, HSPG2, SMAD7, SOBP, PURG, RHEX, APLP2, SLIT2, MYRF, CD300LG,
SDC2, PALM, HDAC9, COL4A2, MFHAS1, AC255361.1, TWSG1, AC243734.1, AC007325.2, ARAP3, SKI, RP13-644M16.1, LDHB, WASF1, C2CD4B, DBIP2, STXBP6, SHROOM4, CDH24, VWF, MSRB3, APBA1, IRX6, RASSF9, GAL3ST1,
SNTA1, AQP1, KB-1269D1.8, HOXD8, PKDCC, SCN4B, PKN3, GJA4, CLDN5, GPIHBP1, CLEC14A, TCF7L1, GULP1, VCAN, FOLR1, LRP6, DYM, ITGA9, CAMK2D, HSPB6, RBP7, TMEM200B, SLC2A13P1, CENPV, FOXO1,
TBX15, TEK, PARD3B, PLAAT3, CASKIN2, FOXC1, ADAMTS8, RAB34, AC073415.2, PDE2A, SELENON, FAM171B, PABPC4L, RASL12, ZHX2, INAVA, MLLT1, LPGAT1, SEPTIN2, NPR1, NOTCH4, HS6ST2, AOC3, ANXA11, TIE1,
ZFP36L2, DLL4, MVB12B, NTN4, PTPRB, AP2A2, ADGRL4, PLEKHA7, THSD7A, DIPK2B, ITGA7, ROBO4, SOX18, PTBP1, DLX6, ZBTB45P1, DIPK1B, JAG1, LTBP4, DOC2B, HSPB2-C11orf52, ITIH5, BTNL9, RAMP2, TNS1
